18218118-Table1
Homo sapiens, Harmonizome dataset GeneSigDB Published Gene Signatures

Study: PMID:18218118
Link: http://genesigdb.org/genesigdb/signaturedetail.jsp?signatureId=18218118-Table1
Set type: PubMedID
Association: gene-PubMedID associations by PubMedID of publication reporting gene signature
Measurement: association by data aggregation

Genes (55):
BIRC5, BIRC6, BRCA1, CCNA2, CCNB1, CCNB2, CCNE2, CCNF, CCR5, CLDN18, DUSP9, MCM10, MCM2, MCM3, MCM4, MCM5, MCM6, MCM7, MIF, MRPL16, MRPL19, MRPS15, MRPS22, MRPS25, MRPS5,
MRPS9, NAP1L1, NHP2, NOC4L, NOP2, NOP56, NOP58, PRPF19, PRPF31, PRPF40A, RAD51, RBM14, RPS6KA6, S100G, SF3B1, SF3B5, SMC2, SMC4, SMC5, SNRPA1, SNRPB, SNRPD1, SNRPD3, SNRPF, SNRPG,
SRSF1, SRSF2, SRSF3, SRSF7, WT1
